TIM23 mitochondrial import inner membrane translocase complex
Candida albicans SC5314, Gene Ontology annotations

The protein transport machinery of the mitochondrial inner membrane that typically transports proteins that possess a matrix-targeting N-terminal presequence. The TIM23 complex contains three essential Tim proteins: Tim17 and Tim23 are thought to build a preprotein translocation channel while Tim44 interacts transiently with the matrix heat-shock protein Hsp70 to form an ATP-driven import motor.

Identifier: GO:0005744
Synonyms: mitochondrial inner membrane pre-sequence translocase complex; mitochondrial inner membrane presequence translocase complex; Tim23 complex
Parent terms: is a inner mitochondrial membrane protein complex
Child terms with annotated genes: PAM complex, Tim23 associated import motor (5)
Aspect: cellular component
Evidence codes: IBA biological aspect of ancestor

Genes annotated directly: part of, IBA (6):
- TIM17 (protein transporter)
- TIM21 (Tim21p)
- TIM23 (protein transporter)
- CAALFM_C100460WA (uncharacterized protein)
- TIM50 (protein translocase subunit)
- PAM16 (import motor complex subunit)

Further genes annotated to more specific terms (5):
- PAM17 (Pam17p)
- MDJ2 (Mdj2p)
- MGE1 (Mge1p)
- TIM44 (protein translocase subunit)
- PAM18 (Pam18p)
